microRNA set: NONHSAG027579
Species: Homo sapiens
Database: miEAA, NPInter mature

microRNAs (19):
hsa-miR-106a-3p, hsa-miR-106b-3p, hsa-miR-20b-3p, hsa-miR-302a-3p, hsa-miR-302b-3p, hsa-miR-302d-3p, hsa-miR-302e, hsa-miR-372-3p, hsa-miR-373-3p, hsa-miR-4735-5p, hsa-miR-519d-3p, hsa-miR-520a-5p, hsa-miR-520b-3p, hsa-miR-520c-3p, hsa-miR-520d-5p, hsa-miR-520e-3p, hsa-miR-520f-3p, hsa-miR-526b-3p, hsa-miR-93-3p
